GO0043206 fibril organization
Mus musculus, miEAA, miRWalk GO mature

microRNAs (4):
mmu-miR-181a-5p, mmu-miR-26a-5p, mmu-miR-29a-3p, mmu-miR-29b-3p
